# TG(20:3n6/15:0/22:2(13Z,16Z))

Organism: Homo sapiens
Source: Harmonizome dataset HMDB Metabolites of Enzymes
Set type: metabolite
Association: protein-metabolite associations by manual literature curation
Measurement: association by literature curation

Genes (34):
CES1, P4HB, SLC27A1, PNPLA4, APOE, MGLL, PNLIPRP1, CETP, PNLIPRP2, MOGAT3, LPL, CPT1A, LIPA, CEL, PNLIP, LIPG, DGAT1, LIPF, APOA5, LIPE, MTTP, CPT2, MOGAT2, APOA4, LIPC,
CPT1B, APOB, PLB1, APOC3, CD36, DGAT2, MOGAT1, PNPLA3, APOA1

Link: http://www.hmdb.ca/metabolites/HMDB53667
